pH-gated monoatomic ion channel activity
Sus scrofa, Gene Ontology annotations

Enables the transmembrane transfer of an inorganic ion by a channel that opens in response to a change in proton concentration (pH).

Identifier: GO:0160128
Synonyms: proton-gated ion channel activity
Parent terms: is a ligand-gated monoatomic ion channel activity
Child terms with annotated genes: pH-gated sodium channel activity (2)
Aspect: molecular function
Evidence codes: IBA biological aspect of ancestor; IEA electronic annotation

Genes annotated directly (4):
- PKD2L1 (polycystin 2 like 1, transient receptor potential cation channel): enables, IEA
- ASIC1 (acid sensing ion channel subunit 1): enables, IEA
- ZACN (zinc activated ion channel): enables, IBA; IEA
- ASIC3 (acid sensing ion channel subunit 3): enables, IEA

Further genes annotated to more specific terms (1):
ASIC2
